fat pad
Homo sapiens, Harmonizome dataset TISSUES Text-mining Tissue Protein Expression Evidence Scores

An accumulation of adipose tissue (fat cells) enclosed in fibrous tissue. (BRENDA Tissue and Enzyme Source Ontology, BTO_0000444)

Set type: tissue
Association: protein-tissue associations from automated text-mining of biomedical literature
Measurement: association by text-mining

Genes (1161):
INS LEP PPARG LIPE INSR FABP4 LPL UCP1 RETN PLIN1 IRS1 FASN LEPR AKT1 SREBF1 PNPLA2 GOT2 ADRB3 PPARA CFD NAMPT SLC2A1 DLK1 TNF PRDM16
ADIPOR1 UCP2 PDE3B ADIPOR2 CIDEC SCD IRS2 RBP4 IGF1 IL6 CD36 CEBPD ADA FGF21 RUNX2 GCG SCARB2 THY1 SCARB1 SERPINE1 PLIN2 CD34 CCL2 STX4 CD44
LPIN1 WNT10B HSD11B1 ADD1 UCP3 AOC2 HCAR2 ACLY RARRES2 FOXO1 BGLAP RHOQ GHRL SIRT1 AGT STAT3 AOC3 STXBP3 CEBPB ALPL CAV1 SOCS3 ALPG POMC ALPP
AQP7 DGAT1 AKT2 ANGPTL4 TBC1D4 ADIG LNPEP SLC27A1 PTPN1 GPC3 JAK2 ADCY2 ALB MTOR AGPAT2 ADIPOQ CRP NPY SLC2A4 ATIC SERPINA12 PLIN4 AEBP1 NR3C1 CBL
TSHR ADRB2 PPARGC1A G0S2 BSCL2 JUN BMP2 ACACA ADRB1 G6PD AZGP1 SLC25A19 PPARD DGAT2 MCAM PLIN3 HBA1 FOXC2 SP7 LYRM1 ZNF423 GIP ITLN1 HBA2 MIXL1
HCAR1 ESR1 TGFB1 NRIP1 GK GHR C5AR2 VAMP3 NANOG KLF15 STEAP4 CNR1 FABP5 RXRA MYOD1 RPS6KB1 DDIT3 FN1 APOE NES FGF2 CMKLR1 ACSL1 PNPLA3 CAVIN1
TLR4 CSN1S1 TFRC FFAR2 H6PD PDE3A LGALS12 STAT5A MC4R SOX9 STXBP4 SORBS1 CPT1A LCN2 EIF4EBP1 CD68 INPPL1 PNLIP MSTN OGT CREB1 ERP44 SPARC PC CHKB
SLC2A2 RAB10 IL1B DECR1 SRC SOX2 ABCA1 INSIG1 TF IGF1R USF1 LDLR SLC27A4 TFAM ST13 FGF1 RPS6 FOXP2 VAMP2 AGRP PLEK MAPK8 CCND1 TMEM26 MYF5
TBC1D1 PYGM LMNA PTH PYGB FABP3 PYGL STK11 CAV2 PLAAT3 HK1 CAPN10 APLNR BMP4 APOA1 VEGFA PLIN5 IL11 SNAP23 ABHD5 ADCY4 SLC10A2 KLB SPP1 FFAR4
NR1H3 SREBF2 INSIG2 APOB EHD2 PDPK1 ESRRA PTEN PYY VCAM1 GH1 PSMC6 ACTG1 CASP3 NOS3 NPS PLG IGFBP3 SIK2 NT5E BMP7 ADCY7 ADORA1 GATA2 PTGS2
LPA ADCY3 GIPR VLDLR GAPDH PTPN11 MAPK3 NRF1 ACTB ADIRF MMP2 NUTF2 SFRP5 ADCY5 CIDEA STX6 CAV3 DENND4C G6PC1 LRRC8C NOTCH1 NSF FOS GRB2 ADCY1
ADCY9 HRAS ADCY8 LPIN3 ARF6 CISH SCD5 MMP9 DIO2 MC5R MDH1 GPD1 NR3C2 EBF1 GHSR FTO TRARG1 MLXIPL PTPN3 MDH2 PIK3R1 CALM3 ELOVL3 CALM2 HMGA2
CALM1 VDR MGLL EDN1 PTPA GSTA4 LPIN2 ACE SORT1 HOXC9 CS PFKM GDI1 ADCY10 MC2R NOC3L GCK FNDC5 CARTPT REPIN1 IGF2 PROM1 PIGP IBSP CETP
PRL ERBB2 NPPA PMP2 GSK3B SIRT2 HDAC3 SUCLG2 ANGPTL2 TGFB3 STAT1 CDH13 AR MYOG CES1 CAT NCOR1 WNT3A ADCY6 TNFRSF11B PID1 SOD2 IKBKB TLR2 SLC2A5
PIK3CA MMP3 HIF1A TBX15 ITGAM ATF3 GSTA3 ACACB GSTA2 TFAP2B ACAN DNAH8 GPIHBP1 TP53 CYP19A1 KL TIMP1 HMOX1 EIF4E RALGAPA2 APOC3 GSTA1 XBP1 PKM AKT3
PPP1R3C TNFRSF1A KLF2 OSM PGR PHB1 RB1 NGFR ENPP2 TAP1 ME1 SAR1A CIDEB STAT5B IARS1 NR4A3 MYO1C ATM THRA PTPRD PCK1 PTPN12 MAPK14 PKLR SIRT3
TBC1D13 IAPP LRP5 CLIP3 PDE4A FTH1 RAP2B GNAQ RAB1B SHBG PGF ICAM1 ADRA2A RGS2 ARF3 LOX PPP1R3A LRP6 NOX4 IDH2 PLAG1 RPTOR KLF7 PCNA GDI2
CCK CNTF AHSG TSPO GPR84 SSX2IP CES3 GRB10 IDE GPR39 GDF3 BAX MC3R MDM2 ADGRE1 HP SAA1 ACOX1 SST ABCG1 ARHGAP5 CXCL12 RBP1 HPR TCF7L2
DPP4 NOD1 HDAC9 GDF2 FTL ENO2 ME2 MYO1E OR8S1 MAP4K4 ZIC1 CDK4 AKR1C3 PNPLA8 C14orf180 TNFRSF1B LIFR IGFBP1 NDN CCDC3 RPIA CA3 ABHD15 TWIST1 THRSP
COX4I1 DOC2B EHBP1 C3 SFRP1 GLB1 CTF1 LGALS4 BMP6 CRTC2 TRIM35 CCN5 EEA1 COG2 CPEB1 TXLNG GPAM PRKAR2B RETNLB H3-7 THBS1 CRK AHR H3-3B H3-3A
CSN2 GNA15 PIK3CB HK2 DLX5 GNA11 EBF2 EHD1 IGFBP2 APOC2 RAPGEF1 COL1A1 MGAM CCL5 GPX1 M6PR THRAP3 ESR2 AGTR1 RNF112 IFI27L2 FYN GPAT3 REN MOGAT2
NCOA1 ME3 ESRRG NR1H4 ADM AQP3 RAB18 ANGPT1 DVL2 GAB1 COL2A1 CCR2 KLF5 KLF4 KISS1 APOA2 GPX4 HSD11B2 MTARC2 KLK15 FLT1 DKK1 IRS4 DLK2 PLEKHB1
PLA2G1B CXCL8 HOXC8 LPO GFAP GFOD2 ACVR1C HADH DBI PAX7 E2F4 BBS12 TSC2 TYK2 EGFR MFN2 ZFP14 ATF4 GLP1R WNT10A TYRO3 OAF RNASEH2A GPX5 EPHX2
ANXA5 LHX8 HBEGF PRKAA1 IGF2R TRIP10 CASR LIPA RAC1 SIRT6 ZNF467 MOGAT1 AKR1C2 GPBAR1 ADAM17 RARS1 FGF10 S100B RALA KAT2B CRH GATA4 NR2F2 WWTR1 EMD
ATG7 APMAP RAC3 VWF HMGCR POU5F1B RAB3D TP53I13 CPT2 SLC2A12 ACP3 CTSS ZNF385A ITGA5 FFAR1 SERPINA4 ELAVL1 HDAC1 ARID5B SP1 MFN1 GCNT2 MAPK9 SMAP2 WNT5A
ELOVL6 CCL3 CD4 MAGEE1 PIK3R2 CTDSP1 AP1S3 NFATC4 CD24 PDHB TIMP2 PTGDS GGA2 SOCS2 SKP2 SAA2 CXCL10 IL18 PMM2 NOCT RPL13A MEST ANGPTL3 TRIB3 C1QTNF3
PSPH GCGR F3 CYP27B1 CDK2 MMP1 NR0B2 FZD9 CDON HIRA TNMD MAP2K3 SHOX2 FGFR1 CDC16 GSK3A DFFA ID3 AQP9 TERT ZHX2 MMP14 NFKBIA RMI1 MSX2
TTR INHBB PDE5A PLTP ALDH6A1 PDZRN3 AP2B1 KRT18 RPSA NPR3 CDO1 TRO SAT2 STRA6 PCK2 MBTPS1 C1QTNF9 CALCA SOST WNT1 SLC2A8 H4C3 H4C2 H4C1 H4C6
H4C5 H4C4 H4C12 H4C11 H4C9 H4C8 H4C15 H4C14 H4C13 SHH H4C16 THBS2 TNFSF11 SERTAD2 GATA3 ATG5 NGF TCF4 SMAD3 GGPS1 TNS1 KHDRBS1 EIF2AK3 GNPAT MOGAT3
SH2B2 KDR CDKN1A DCN CXCL1 EXOC7 SERF1A SERF1B PARP1 RUNX1T1 ADCYAP1 GOT1 TNFRSF12A MIF TTC7B STX16 ARHGEF25 SYNCRIP MCHR1 CRTC3 HTR2B SIK1 STXBP1 PHLDB2 ABCG2
DNTT ARL15 CRAT AXL RARA H2BC1 SYP FLOT1 GAL JAZF1 CSH1 KEAP1 AMDHD1 CDH1 TXNIP AGTRAP MECOM COPZ1 NFIB DEPP1 ASB6 ATF2 PFKFB3 CCAR2 NFIA
INTS11 SFRP2 FSTL1 AACS GRN HADHA CSH2 ACKR1 ALMS1 MIR346 ACAD10 DPEP3 PTGR3 MTCH2 SLC2A4RG P2RX5 FGF19 LALBA NIN NLRP3 STEAP1 RBP2 SETDB1 ACSS2 FUS
NFAT5 DLL1 SORBS2 PXN TLE3 HCRT FGF4 ARRB1 PPP1R3D MAPK1 DPEP2 FOXA2 PTGIR EDNRA ZNF28 ATF6 PI3 WDTC1 RENBP NCAM1 PDX1 TSC22D3 PRR16 AP1G1 RIPK4
BBS9 VEGFC ZBTB42 FGFR2 PAX6 RAB8A MMP13 POU5F1 MBOAT4 LGALS3 USF2 BLCAP EIF2S1 GNRH1 STAT6 ASPSCR1 HAS2 EIF4EBP2 HNF4A HSP90AA1 DUS4L CD164 ARRDC4 VAMP1 MAP2K1
PPARGC1B PFKP CCN2 F8 NR5A1 MC1R ANGPTL1 ACADL CNTN5 IL1A TMEM43 CEL NOS2 ZMPSTE24 KLF10 SRGN H2BC26 GLUL H2BC18 BMI1 RELA COX7A1 H2BC9 CAST ZC3H12A
H2BC5 KDM4C ACSL3 CELF1 WNT5B PAX4 GAS6 RPS19BP1 MTMR9 PRLR TAF13 ACTA1 PTK2B TMEM182 ITIH5 OSBPL8 METRNL LGI3 MIR26B ATP6AP2 AKR1C1 MT2A RASL12 FNDC3B ATP5ME
IL10 JUP CDK20 CTBP1 EPOR SMAD2 CASP8 MAP2 H2BC7 H2BC4 NGDN MYF6 NDUFB9 DUSP9 MMP11 AXIN1 FGF9 DHRS7C ARG1 LAMB2 SLC25A10 TLR1 KDM4A BGN HSD17B6
BHLHE22 GPR55 E2F8 TCF7 CD163 NOG SOX17 IHH PPY SOX5 LYZL1 SNAI2 SIK3 BDNF TAC1 EGR1 ERN1 NR1D1 CREBBP TAF8 SLC25A27 CCND3 TM9SF3 ACE2 PRKG1
PTS CSF1 CPXM1 MED1 GFPT1 CD19 AKAP1 ZFTA MXD3 TIE1 IMMT FUT4 LARGE1 ADRA1D CCNG2 NUFIP1 PNPLA4 IL1RN JAG1 PDGFRB STX1A RMDN3 GRB14 NUCB2 COL1A2
ACSF2 APPL1 RAD51B CARD17P YWHAB DPPA5 DNM2 PAX3 PTMS ERO1A FOXG1 SGK1 HTATIP2 FAAH FNTA FA2H PER2 DUOX2 NFIC TWIST2 NFIX DUOX1 GSR SHMT2 ARL4A
DDT ELOVL1 EPSTI1 CRADD SOS2 YIPF2 PROKR1 PTPRE LPAR2 MAP3K13 NELL1 ELOVL2 CITED1 HES1 SFTPA1 MAP3K12 ELAVL2 FBLN2 ETV5 OSBPL10 GREM1 GH2 NAIP PDS5B DHFR
ISG20 RAMP2 GNAI3 CENPV SP3 FFAR3 CREBL2 BRD8 GPC4 GINS1 RAI14 INTS6 RAB40AL VCL TSPAN31 DUSP10 OIP5 DACT1 EDC4 RCOR2 RARG RPL18 BBS10 AKT1S1 SRSF5
KAT7 BRD2 LPGAT1 MCTS1 ACOT2 UBE2L6 BAMBI RAB4B FZD1 MAP3K2 ADAM23 HSF5 BBS5 FAM120B GRAP2 TRAK1 HOXD4 RNF20 ANKRD26 RPL6 DR1 DIO3 CLIC5 CCDC80 IPO8
SCAP PTN TGOLN2 HSD17B1P1 NMT2 BCLAF1 EBNA1BP2 ALOXE3 RFC2 CRABP2 GPR45 KLF6 CTNNBL1 USP15 VAC14 VGLL3 CLCN3 PRRX2 PEX16 SH3GLB1 SLCO2A1 ASXL2 DCP1A THOC1 PIAS3
CCAR1 CISD1 PTGES2 RPL27A SULT2A1 WDFY2 HOXA4 EDN3 DCP2 PTGDR ADAM28 CDH11 KAT5 RNF138 EGFL6 CCNE1 PROK2 CASQ1 ADAMTS8 UQCRC1 BCL2L1 SULT1E1 CUL3 MAGED2 CAMKK2
HEY1 MYC TOB2 FZD7 TRPV1 NR2C1 YAP1 KDM2B MCHR2 FZD2 CASP7 APOD ZFP36L2 DUSP12 SMOC1 WNT6 PARN TLL1 OXSM DICER1 TAB1 FITM2 CHGA HELZ HNRNPU
GABPA CD74 MTTP BANP TIMP3 VAPA CYTH2 CALCRL ARHGEF19 MLANA IL15
